TSPYL family (TSPYL)
Homo sapiens, HGNC gene groups

References: PMID:9730615, PMID:29027195.

Identifier: HGNC group 2302
Parent terms: subgroup of Nucleosome assembly protein superfamily

Members (5):
- TSPYL1 (TSPY like 1)
- TSPYL2 (TSPY like 2)
- TSPYL4 (TSPY like 4)
- TSPYL5 (TSPY like 5)
- TSPYL6 (TSPY like 6)
